# INTELLIGENCE

Organism: Homo sapiens
Source: Enrichr library GWAS Catalog 2025
Set type: genes mapped to variants associated with a trait
Resource: https://www.ebi.ac.uk/gwas

Genes (49):
- AFF3 (ALF transcription elongation factor 3)
- PLCL2 (phospholipase C like 2)
- FOXO6 (forkhead box O6)
- PISD (phosphatidylserine decarboxylase)
- CYP2D7 (cytochrome P450 family 2 subfamily D member 7 (gene/pseudogene))
- TCF20 (transcription factor 20)
- MEF2C (myocyte enhancer factor 2C)
- UCN3 (urocortin 3)
- PRMT6 (protein arginine methyltransferase 6)
- NR1D2 (nuclear receptor subfamily 1 group D member 2)
- TUSC3 (tumor suppressor candidate 3)
- SH2B1 (SH2B adaptor protein 1)
- ATXN2L (ataxin 2 like)
- ELSPBP1 (epididymal sperm binding protein 1)
- NAGA (alpha-N-acetylgalactosaminidase)
- APBA1 (amyloid beta precursor protein binding family A member 1)
- NEGR1 (neuronal growth regulator 1)
- ATP2A1 (ATPase sarcoplasmic/endoplasmic reticulum Ca2+ transporting 1)
- AFG1L (AFG1 like ATPase)
- EXOC4 (exocyst complex component 4)
- CYP2D6 (cytochrome P450 family 2 subfamily D member 6 (gene/pseudogene))
- SMIM21 (small integral membrane protein 21)
- NPIPB9 (nuclear pore complex interacting protein family member B9)
- AOX1 (aldehyde oxidase 1)
- DAZL (deleted in azoospermia like)
- SEPTIN3 (septin 3)
- CSMD2 (CUB and Sushi multiple domains 2)
- PAX5 (paired box 5)
- ZNF638 (zinc finger protein 638)
- SCMH1 (Scm polycomb group protein homolog 1)
- TUFM (Tu translation elongation factor, mitochondrial)
- SMIM45 (small integral membrane protein 45)
- ZNF365 (zinc finger protein 365)
- POU3F2 (POU class 3 homeobox 2)
- SKAP1 (src kinase associated phosphoprotein 1)
- COL1A2 (collagen type I alpha 2 chain)
- KIF16B (kinesin family member 16B)
- PDE1C (phosphodiesterase 1C)
- WBP2NL (WBP2 N-terminal like)
- FOXO3 (forkhead box O3)
- ARHGAP15 (Rho GTPase activating protein 15)
- GYPC (glycophorin C (Gerbich blood group))
- DEPDC5 (DEP domain containing 5, GATOR1 subcomplex subunit)
- LUZP2 (leucine zipper protein 2)
- CNTN4 (contactin 4)
- RXRA (retinoid X receptor alpha)
- CSE1L (chromosome segregation 1 like)
- PHETA2 (PH domain containing endocytic trafficking adaptor 2)
- NDUFA6 (NADH:ubiquinone oxidoreductase subunit A6)
